Myopathy, familial idiopathic inflammatory
Homo sapiens, DisGeNET, all sources

UMLS: C3888318
Class: Disease or Syndrome

Score below 0.1, mostly text-mined (7):
- HLA-DQA1 (major histocompatibility complex, class II, DQ alpha 1)
- HLA-DRB1 (major histocompatibility complex, class II, DR beta 1)
- RBM45 (RNA binding motif protein 45)
- TARS1 (threonyl-tRNA synthetase 1)
- TNFSF13B (TNF superfamily member 13b)
- TARS2 (threonyl-tRNA synthetase 2, mitochondrial)
- TARS3 (threonyl-tRNA synthetase 3)
